Urotensin II mediated signaling
Homo sapiens, Harmonizome dataset WikiPathways Pathways 2024

Link: https://www.wikipathways.org/pathways/WP5158.html
Set type: pathway
Association: protein-pathway associations from curated pathways
Measurement: association by literature curation

Genes (69):
CDK2, NFKB1, EGFR, MAPK1, TGFB1, ALOX5, AKT1, VCAM1, STAT3, EP300, RELA, NPPA, NCF4, NCF1, MMP9, IRF3, ABCA1, ICAM1, CYBA, CYBB, AIFM2, HSPA2, GSK3B, NCF2, PRKACA,
CASP3, PCNA, HDAC5, UTS2R, CASP9, UTS2, MMP2, PLN, BAX, RHOA, GSK3A, CREBBP, SMAD2, MAPK14, MAPK8, COL3A1, TRPC4, TNF, IKBKB, FN1, HMOX1, CDK1, IL6, CAMK2A, ESPL1,
AGTR1, MAPK9, PTEN, IL1B, COL2A1, CCNE1, NPPB, ACTA2, JAK2, NOX4, DDIT3, COL1A1, SMAD3, PTPN11, BCL2, CHUK, CTNNB1, MAPK3, FSCN1
